Set: GOBP_MUSCLE_CONTRACTION
Species: Homo sapiens
Database: MSigDB 2026.2.Hs, GO biological process
Description: muscle contraction
Exact source: GO:0006936

Members (374):
ABAT, ACE2, ACTA1, ACTA2, ACTN3, ADCY10, ADGRD1, ADORA1, ADRA1A, ADRA1B, ADRA2A, ADRA2B, ADRA2C, ADRB2, ADRB3, AKAP9, ALDOA, ANK2, ANKRD2, APBB1, APBB2, ARHGEF11, ASPH, ATP1A1, ATP1A2,
ATP1B1, ATP2A1, ATP2A2, ATP2B1, ATP2B4, BDKRB2, BIN1, BMP10, C12orf57, CA3, CACNA1C, CACNA1D, CACNA1G, CACNA1H, CACNA1S, CACNA2D1, CACNA2D2, CACNA2D3, CACNA2D4, CACNB1, CACNB2, CACNB3, CACNB4, CACNG1, CALCA,
CALD1, CALHM5, CALM1, CALM2, CALM3, CAMK2D, CASQ1, CASQ2, CAV1, CAV3, CCDC78, CD38, CHGA, CHRM2, CHRM3, CHRNA1, CHRNA3, CHRNB1, CHRNB2, CHRND, CHRNE, CHRNG, CHUK, CKMT2, CLCN1,
CLIC2, CNN1, CRYAB, CSRP3, CTNNA3, CTTN, DAPK3, DCANP1, DES, DLG1, DMD, DMPK, DOCK4, DOCK5, DRD2, DSC2, DSG2, DSP, DTNA, EDN1, EDN2, EDN3, EDNRA, EDNRB, EEF2,
EHD3, EMD, ENO1, F2R, FGF12, FGF13, FKBP1A, FKBP1B, FKBP1C, FLNA, GAA, GALR2, GAMT, GATA4, GDNF, GHRL, GHSR, GJA1, GJA5, GJC1, GLRA1, GNAO1, GNAS, GPD1L, GPER1,
GRK2, GSN, GSTM2, GSTO1, HCN4, HRC, HSBP1, HSP90AA1, HTR1D, HTR2A, HTR2B, HTR7, INS, ITGA2, JPH1, JPH2, JPH3, JPH4, JSRP1, JUP, KBTBD13, KCNA1, KCNA5, KCNB2, KCND2,
KCND3, KCNE1, KCNE2, KCNE3, KCNE4, KCNE5, KCNH2, KCNIP1, KCNIP2, KCNJ12, KCNJ2, KCNJ3, KCNJ5, KCNJ8, KCNMA1, KCNN2, KCNQ1, KIT, KLHL41, LMOD1, LMOD2, LMOD3, LTB4R, MAP2K1, MB,
MIR1-1, MIR133A1, MIR143, MIR145, MIR153-1, MIR200C, MIR21, MIR30E, MIR328, MIR448, MYBPC3, MYBPH, MYH1, MYH11, MYH13, MYH14, MYH2, MYH3, MYH4, MYH6, MYH7, MYH7B, MYH8, MYL1, MYL11,
MYL2, MYL3, MYL4, MYL5, MYL6, MYL6B, MYL9, MYLK, MYLK2, MYOCD, MYOF, MYOM2, MYOT, NEDD4L, NEUROG1, NKX2-5, NMU, NMUR2, NOS1, NOS1AP, NPPA, OXGR1, OXT, OXTR, P2RX4,
P2RX6, PABPN1, PDE4B, PDE4D, PGAM2, PIK3C2A, PIK3CA, PIK3CG, PKP2, PLN, PPP1R12B, PRKACA, PRKD1, PRKG1, PROK2, PTGER3, PVALEF, RANGRF, RAP1GDS1, RCSD1, RGS2, RNF207, ROCK1, ROCK2, RPL10,
RPL10A, RPL11, RPL12, RPL13, RPL13A, RPL14, RPL15, RPL17, RPL18, RPL18A, RPL19, RPL21, RPL23, RPL23A, RPL24, RPL27, RPL27A, RPL28, RPL29, RPL30, RPL31, RPL32, RPL34, RPL35, RPL35A,
RPL36, RPL36A, RPL37, RPL37A, RPL38, RPL39, RPL3L, RPL4, RPL41, RPL5, RPL6, RPL7, RPL7A, RPL8, RPL9, RPLP0, RPLP1, RPLP2, RYR1, RYR2, RYR3, SCN10A, SCN11A, SCN1A, SCN1B,
SCN2A, SCN2B, SCN3A, SCN3B, SCN4A, SCN4B, SCN5A, SCN7A, SCN8A, SCN9A, SETD3, SGCA, SLC6A8, SLC8A1, SLC8A3, SLC9A1, SLMAP, SMAD7, SMPX, SMTN, SNTA1, SNTB1, SOD1, SPHK1, SPX,
SRF, SRI, SSPN, STAC, STAC2, STAC3, STC1, STRIT1, STUB1, SULF1, SULF2, SUMO1, SYNM, TACR1, TACR2, TACR3, TCAP, TIFAB, TMOD1, TMOD2, TMOD3, TMOD4, TNF, TNNC1, TNNC2,
TNNI1, TNNI2, TNNI3, TNNI3K, TNNT1, TNNT2, TNNT3, TPCN2, TPM1, TPM2, TPM3, TPM4, TRDN, TRPA1, TRPM4, TRPV4, TTN, UBA52, UCN, UTRN, UTS2, VPS54, ZC3H12A, ZDHHC21
